Organism: Homo sapiens
Source: Harmonizome dataset TargetScan Predicted Conserved microRNA Targets
Set type: microRNA
Association: target gene-microRNA associations predicted using conserved miRNA seed sequences
Measurement: association by computational motif search

Genes (113):
ZNF706, MXRA7, PPP1R2, BCL2L11, SAMTOR, MAPK1, AFAP1, DENND5B, AGAP1, SPATS2L, F2RL1, RAD18, MSL2, RBM4, UBE2W, BHLHE22, CDC40, LIN54, RIOX2, DNAJC10, KCNIP3, SLITRK1, IQSEC1, KLHL15, KMT2A,
PCDH7, CLDN22, OSBPL9, PRDM6, ACACA, ELAVL3, MED22, MMP16, LRP8, KLC2, CCND1, STK4, PSD3, CSRNP2, VTA1, FOXO1, MXI1, GYPC, IFT70A, ATRX, NFIX, RIT1, GNB4, USP9X, YTHDC1,
B3GAT1, FNBP1, APPBP2, MLEC, RBM14-RBM4, LINC03040, EPN2, NECAB1, ARPC4, PHLPP2, SMARCA1, TBL1XR1, REPS2, SNX9, DYRK1A, ASXL2, THAP6, LENG9, CBL, BAZ2A, SLC30A8, ADD2, DAZ4, DAZ2, DAZ1,
DAZ3, VTI1A, AP3M2, RTKN2, SETD1A, ARB2A, PAG1, BAHD1, LCOR, NAA50, JDP2, ZFAND5, RNF169, RAB3GAP2, SPTB, ZNF385A, NEGR1, RBM14, CCND2, GRB2, GK5, MED29, NUFIP2, KCNK3, RBMS3,
PHF21A, VANGL2, CREBZF, MEF2D, SLC24A2, SETD7, WASF2, ATXN7L3, CBX5, LRP6, NPAS3, GIPC3, PPARA

Gene list: hsa-miR-4740-5p
Link: http://www.targetscan.org/cgi-bin/targetscan/vert_70/targetscan.cgi?mirg=hsa-miR-4740-5p
